Organism: Homo sapiens
Source: Enrichr library DisGeNET
Set type: genes associated with a disease
Resource: https://www.disgenet.org

Genes (21):
- HOXB3 (homeobox B3)
- SRY (sex determining region Y)
- HOXB6 (homeobox B6)
- HOXB9 (homeobox B9)
- COL1A1 (collagen type I alpha 1 chain)
- ALPL (alkaline phosphatase, biomineralization associated)
- HOXB7 (homeobox B7)
- HOXB@ (homeobox B cluster)
- JAK2 (Janus kinase 2)
- HOXB5 (homeobox B5)
- LBX1 (ladybird homeobox 1)
- SOX8 (SRY-box transcription factor 8)
- HOXB8 (homeobox B8)
- SRA1 (steroid receptor RNA activator 1)
- HOXB2 (homeobox B2)
- BCR (BCR activator of RhoGEF and GTPase)
- HOXB1 (homeobox B1)
- HOXB4 (homeobox B4)
- SOX9 (SRY-box transcription factor 9)
- SOX10 (SRY-box transcription factor 10)
- CMD1B (cardiomyopathy, dilated 1B (autosomal dominant))

Set: CAMPOMELIC DYSPLASIA
